Organism: Homo sapiens
Source: Harmonizome dataset DisGeNET Gene-Disease Associations
Set type: disease
Association: gene-disease associations curated from genetic association studies
Measurement: genetic association by data aggregation from genome-wide association and other genetic association studies

Genes (8):
ANGPT2, GLI1, GLIS2, PKD1, PKHD1, PLAT, PLG, WDR19

Gene set: Caroli Disease
Link: https://www.disgenet.org/browser/0/1/0/C0162510
